Gene set: ETV1 20927104 ChIP-Seq GIST48 Human
Species: Homo sapiens
Database: Enrichr library ChEA 2022
Study: PMID:20927104
Set type: target genes near binding peaks of a transcription factor in ChIP experiments
Resource: https://maayanlab.cloud/chea3/

Genes (1587):
AADACL3, AADACL4, ABCA4, ABCD3, ABCG8, ABI2, ABL2, ACADM, ACAP3, ACBD3, ACBD6, ACOT11, ACOT7, ACTA1, ACTL8, ACTR2, ACTR3, ACTRT2, ACVR1, ACYP2, ADAM30, ADAR, ADCY10, ADCY3, ADD2,
ADI1, ADORA3, AFF3, AGBL4, AGL, AGMAT, AGRN, AGTRAP, AHCYL1, AHDC1, AIM2, AJAP1, AK2, AK5, AKIRIN1, AKNAD1, AKR1A1, AKR7A2, AKR7A3, AKR7L, AKT3, ALDH1L1, ALDH4A1, ALG14, ALG6,
ALK, ALLC, ALMS1, ALPL, AMMECR1L, AMY1A, AMY1B, AMY1C, AMY2A, ANGPTL1, ANGPTL3, ANGPTL7, ANKRD13C, ANKRD35, ANKRD36, ANKRD36B, ANP32E, ANTXR1, APCS, APLF, APOB, APOBEC4, ARHGAP15, ARHGAP25, ARHGAP29,
ARHGEF10L, ARHGEF11, ARHGEF16, ARHGEF19, ARHGEF4, ARID1A, ARID4B, ARL4C, ARNT, ARTN, ASAP2, ASAP3, ASB17, ASPM, ASTN1, ASXL2, ATAD2B, ATAD3A, ATAD3B, ATAD3C, ATF3, ATF6, ATG16L1, ATG4C, ATL2,
ATP13A2, ATP1A1, ATP1A4, ATP1B1, ATP2B4, ATP6V1G3, ATP8B2, AURKAIP1, B3GALNT2, B3GALT1, B3GALT2, B3GALT6, B3GNT2, B4GALT2, BARD1, BARHL2, BAZ2B, BCAR3, BCAS2, BCL10, BCL11A, BCL2L11, BCL9, BEND5, BEST4,
BIN1, BIRC6, BMP8A, BMP8B, BRDT, BSDC1, BSND, BTBD19, BTBD8, BTF3L4, C1QA, C1QB, C1QC, C1QL2, C4BPA, C8A, C8B, CA6, CAB39, CACHD1, CACNA1D, CACNA1E, CACNA1S, CACNB4, CACYBP,
CADM3, CALCRL, CALM2, CALML6, CAMK1G, CAMK2N1, CAMTA1, CAP1, CAPN13, CAPN2, CAPN8, CAPN9, CAPZB, CASP9, CASQ2, CASZ1, CATSPER4, CC2D1B, CCDC138, CCDC141, CCDC148, CCDC17, CCDC18, CCDC24, CCDC27,
CCDC28B, CCDC30, CCDC85A, CCDC93, CCK, CCNL2, CD101, CD160, CD164L2, CD1D, CD2, CD244, CD247, CD28, CD34, CD46, CD47, CD52, CD53, CD55, CD58, CD5L, CD84, CDA, CDC14A,
CDC42, CDC42BPA, CDC42EP3, CDC7, CDCA7, CDCA8, CDCP2, CDK11A, CDK11B, CDK15, CDKL4, CDKN2C, CELA2A, CELA2B, CELA3A, CELA3B, CELF3, CENPF, CENPL, CENPO, CEP170, CEP350, CEPT1, CFAP144, CFH,
CFHR3, CFHR4, CFHR5, CHAC2, CHD1L, CHD5, CHI3L2, CHIA, CHIT1, CHN1, CHRM3, CITED4, CLCA1, CLCA2, CLCA4, CLCC1, CLCN6, CLCNKA, CLCNKB, CLDN19, CLIC4, CLIP4, CLSPN, CLSTN1, CMPK1,
CMPK2, CNGA3, CNIH3, CNKSR1, CNN3, CNR2, CNTN2, CNTNAP5, COBLL1, COG2, COL11A1, COL16A1, COL24A1, COL4A3, COL5A2, COL8A2, COL9A2, COMMD1, CORT, CPEB2, CPO, CPT2, CR1, CR1L, CR2,
CRB1, CRCT1, CREG1, CRIM1, CRNN, CROCC, CRP, CRYZ, CSDE1, CSF1, CSF3R, CSMD2, CSRNP3, CTBS, CTH, CTNNA2, CTNNBIP1, CTRC, CTSE, CTSK, CTTNBP2NL, CWC22, CXCR4, CYB5R5, CYP1B1,
CYP20A1, CYP26B1, CYP2J2, CYP4A11, CYP4A22, CYP4B1, CYP4X1, CYP4Z1, DAB1, DBT, DCAF6, DCAF8, DDAH1, DDI2, DDOST, DDR2, DDX1, DDX20, DDX59, DENND1B, DENND2C, DEPDC1, DFFA, DFFB, DGUOK,
DHCR24, DHDDS, DHRS3, DHX9, DIO1, DIRAS3, DISC1, DISP1, DLGAP3, DMAP1, DMBX1, DMRTA2, DMRTB1, DNAH14, DNAJC11, DNAJC16, DNAJC6, DNAJC8, DNALI1, DNASE2B, DNM3, DNTTIP2, DOCK10, DOCK7, DPH2,
DPH5, DPP10, DPP4, DPT, DPYD, DR1, DRC8, DSTYK, DTL, DTNB, DUSP10, DVL1, DYNC1I2, DYSF, E2F2, E2F6, EBNA1BP2, ECE1, ECHDC2, EDAR, EDARADD, EDEM3, EDN2, EEIG2, EFEMP1,
EFHD2, EFNA3, EFR3B, EGLN1, EHBP1, EHD3, EIF1B, EIF2B3, EIF4G3, EIF5B, ELAVL4, ELF3, EML4, EML6, EMX1, EN1, ENAH, ENO1, ENSA, EPAS1, EPB41, EPB41L5, EPC2, EPHA10, EPHA2,
EPHA8, EPHB2, EPHX1, EPHX4, EPS15, EPS8L3, ERI3, ERMAP, ERRFI1, ESPN, ESRRG, ETAA1, ETV3, EVI5, EXO1, EXOC6B, EXOSC10, EXTL1, EXTL2, EYA3, F11R, F13B, F3, F5, FAAH,
FABP3, FAF1, FAHD2B, FAM110C, FAM117B, FAM131C, FAM151A, FAM161A, FAM163A, FAM168B, FAM177B, FAM178B, FAM20B, FAM43B, FAM76A, FAM78B, FAM89A, FANCL, FARSB, FASLG, FASTKD2, FBLIM1, FBXO11, FBXO2, FBXO28,
FBXO42, FBXO44, FBXO6, FCER1A, FCGR1A, FCGR2A, FCN3, FCRL2, FCRL3, FCRL4, FCRL5, FGGY, FGR, FH, FHAD1, FLG, FLVCR1, FMN2, FMNL2, FMO1, FMO2, FMO3, FMOD, FNBP1L, FNDC5,
FNDC7, FOSL2, FOXD2, FOXD3, FOXE3, FOXI3, FOXJ3, FOXN2, FRRS1, FRZB, FSHR, FUBP1, FUCA1, G6PC2, GABPB2, GABRD, GADD45A, GALE, GALNT14, GALNT2, GALNT3, GALNT5, GAP43, GATAD2B, GBP1,
GBP2, GBP3, GBP4, GBP5, GBP6, GCA, GCC2, GCLM, GDAP2, GDF7, GFI1, GIPC2, GJA4, GJA5, GJA8, GJA9, GJB3, GJB4, GJB5, GLI2, GLIS1, GLMN, GLUL, GMEB1, GNB1,
GNG12, GNG4, GNG5, GNL2, GOLPH3L, GON4L, GORAB, GPA33, GPATCH2, GPATCH3, GPD2, GPHRA, GPN2, GPR137B, GPR153, GPR157, GPR161, GPR25, GPR3, GPR37L1, GPR45, GPR52, GPR88, GPSM2, GPX7,
GRB14, GREM2, GRHL1, GRHL3, GRIK3, GRM7, GTF2B, GUCA2A, GUCA2B, H6PD, HAAO, HAO2, HAX1, HCRTR1, HDAC1, HDAC4, HEATR5B, HES2, HES3, HES4, HES5, HEYL, HFM1, HHAT, HHIPL2,
HIVEP3, HK2, HLX, HMCN1, HMGB4, HMGCL, HMGCS2, HMGN2, HNMT, HNRNPA3, HNRNPR, HNRNPU, HOOK1, HORMAD1, HP1BP3, HPCA, HPCAL1, HPCAL4, HPDL, HRH1, HRNR, HS1BP3, HS2ST1, HS6ST1, HSD17B7,
HSD3B1, HSD3B2, HSPB7, HSPG2, HTR1D, HTR1F, HTR6, HYI, ICMT, ID2, ID3, IER5, IFFO2, IFI16, IFI44, IFI44L, IFI6, IFT25, IFT70A, IFT70B, IGFN1, IGSF21, IGSF3, IKBKE, IL12RB2,
IL1R1, IL1R2, IL22RA1, IL23R, IL33R, IL6R, ILDR2, IMPG2, INPP4A, INPP5B, INPP5D, INSL5, INTS3, INTS7, IRF2BP2, ISG15, ITGA4, ITGA6, ITGB1BP1, ITGB3BP, ITGB6, ITLN1, ITLN2, ITPKB, ITSN2,
IVL, IVNS1ABP, JAK1, JUN, KANK4, KCNA10, KCNA2, KCNA3, KCNAB2, KCNC4, KCND3, KCNF1, KCNG3, KCNH1, KCNJ3, KCNK1, KCNK12, KCNK2, KCNN3, KCNQ4, KCNS3, KCNT2, KCTD18, KCTD3, KDM1A,
KDM4A, KDM5B, KHDRBS1, KIAA0040, KIAA0319L, KIAA1614, KIAA2013, KIDINS220, KIF14, KIF17, KIF1B, KIF21B, KIF26B, KIF2C, KIF5C, KIFAP3, KLF17, KLHDC7A, KLHL17, KLHL20, KLHL21, KLHL27, KLHL29, KNCN, KPNA6,
KTI12, KYNU, L1TD1, LAMB3, LAMC1, LAMC2, LAPTM4A, LAPTM5, LBH, LBR, LCE5A, LCK, LCLAT1, LCORL, LDB2, LDLRAD1, LDLRAD2, LDLRAP1, LELP1, LEPROT, LGALS8, LGR6, LHCGR, LHFPL4, LHX4,
LHX8, LHX9, LIMS1, LIN28A, LMO4, LMX1A, LONRF2, LPAR3, LPGAT1, LPIN1, LRIG1, LRIG2, LRP2, LRP8, LRPPRC, LRRC39, LRRC40, LRRC41, LRRC42, LRRC47, LRRC52, LRRC7, LRRC8B, LRRC8C, LRRC8D,
LRRIQ3, LRRN2, LRRTM1, LRRTM4, LSM10, LSM3, LTBP1, LUZP1, LYPD1, LYPD6, LYPD6B, LYPLA2, LYPLAL1, LYST, LZIC, MACF1, MAD2L2, MAEL, MAGI3, MAGOH, MAN1A2, MAN1C1, MANEAL, MAP1LC3C, MAP3K6,
MAP4K3, MAP4K4, MAP7D1, MAPKAPK2, MAPRE3, MARCKSL1, MARCO, MARK1, MASP2, MAST2, MAT2A, MATN1, MBOAT2, MCFD2, MCL1, MCOLN2, MCOLN3, MDM4, MEAF6, MECOM, MECR, MED18, MEF2D, MEGF6, MEIS1,
MEMO1, MFAP2, MFN2, MFSD2A, MGAT4A, MGST3, MIB2, MIER1, MIIP, MKNK1, MMACHC, MMEL1, MMP23B, MNDA, MORN1, MOV10, MPL, MPZL1, MR1, MRPL20, MRPL37, MRPS15, MRPS9, MRTO4, MSH2,
MSH4, MSH6, MSTO1, MTA3, MTF1, MTF2, MTHFR, MTMR11, MTOR, MTR, MUL1, MUTYH, MXRA8, MYBPHL, MYCBP, MYCN, MYO1B, MYOC, MYOM3, MYSM1, MYT1L, NADK, NASP, NAT8, NAV1,
NBAS, NBL1, NBPF1, NBPF10, NBPF14, NBPF15, NBPF3, NBPF4, NBPF6, NCAPH, NCDN, NCF2, NCK2, NCKAP5, NCOA1, NDUFS5, NEB, NECAP2, NEGR1, NEK10, NEK2, NEK7, NENF, NEURL3, NEXN,
NFASC, NFIA, NGF, NHLH2, NHSL3, NID1, NIPAL3, NKAIN1, NME7, NMNAT1, NMNAT2, NMS, NOC2L, NOL10, NOL9, NOTCH2, NPAS2, NPHP4, NPHS2, NPL, NPPA, NPPB, NR0B2, NR5A2, NRXN1,
NSUN4, NT5C1A, NT5C1B, NTNG1, NTSR2, NUDC, NUF2, NUP210, NUP210L, NXPH2, OBSCN, ODC1, ODF2L, OLFM3, OLFML2B, OLFML3, OMA1, OPRD1, OPTC, OR10J1, OR10J5, OR10R2, OR10Z1, OR4F3, OR4F5,
OR6Y1, OSBPL6, OSBPL9, OSCP1, OSR1, OTOS, OTUD3, OTUD7B, OTX1, OVGP1, OXCT2, OXER1, PABPC4, PADI1, PADI2, PADI3, PADI4, PADI6, PAFAH2, PALMD, PANK4, PAPOLG, PAPPA2, PAQR7, PARD3B,
PARK7, PARP1, PARS2, PAX7, PBX1, PCOLCE2, PCSK9, PDCL3, PDE4B, PDE4DIP, PDIK1L, PDK1, PDPN, PDZK1, PDZK1IP1, PEF1, PELI1, PER3, PEX10, PEX14, PGBD5, PGD, PGM1, PHACTR4, PHC2,
PHF13, PHTF1, PIAS3, PIGC, PIGK, PIGM, PIGV, PIK3CD, PIK3R3, PINK1, PKDCC, PKN2, PKP1, PLA2G2A, PLA2G2C, PLA2G2D, PLA2G2E, PLA2G2F, PLA2G4A, PLA2G5, PLA2R1, PLB1, PLCH2, PLD1, PLD5,
PLEKHA6, PLEKHG5, PLEKHM2, PLEKHN1, PLEKHO1, PLOD1, PLXNA2, PMVK, PNPT1, PNRC2, PODN, POGK, POGZ, POLE4, POMC, POU2F1, POU3F1, POU3F3, PPCS, PPIAL4A, PPIAL4C, PPIAL4D, PPIAL4E, PPIAL4G, PPIE,
PPIH, PPM1B, PPP1CB, PPP1R12B, PPP1R15B, PPP1R8, PPP2R3A, PPP2R5A, PPT1, PRAMEF1, PRAMEF10, PRAMEF11, PRAMEF12, PRAMEF14, PRAMEF15, PRAMEF17, PRAMEF19, PRAMEF2, PRAMEF20, PRAMEF22, PRAMEF4, PRAMEF5, PRAMEF6, PRAMEF7, PRCC,
PRDM16, PRDM2, PRDX6, PRELP, PRG4, PRKAA2, PRKAB2, PRKACB, PRKCE, PRKCZ, PRKD3, PRMT6, PROK1, PROK2, PROX1, PRPF38A, PRPF38B, PRRX1, PRSS38, PSEN2, PSMA5, PSMB2, PSMB4, PSMD14, PSME4,
PTAFR, PTBP2, PTCH2, PTGER3, PTGFR, PTGFRN, PTGS2, PTH2R, PTP4A2, PTPN14, PTPN4, PTPRC, PTPRF, PTPRG, PTPRU, PUM1, PUM2, PUSL1, PXDN, PYHIN1, QPCT, QSOX1, QTMAN, RAB10, RAB1A,
RAB3B, RAB3GAP1, RAB3GAP2, RAB42, RAB4A, RABGAP1L, RABGGTB, RAD18, RAD51AP2, RAD54L, RALGPS2, RANBP2, RAP1A, RAP1GAP, RASAL2, RASGRP3, RAVER2, RBBP4, RBM15, RBM34, RBM43, RBM5, RBMS1, RBMS3, RBMXL1,
RBP7, RC3H1, RCAN3, RCC1, RCC2, RCOR3, RCSD1, RD3, RDH14, REEP1, REG3G, REL, RER1, RERE, RFX8, RGPD3, RGPD4, RGS1, RGS13, RGS18, RGS2, RGS21, RGS4, RGS5, RGS7,
RGS8, RGSL1, RHBDD1, RHBDL2, RHCE, RHD, RHOB, RHOU, RIMKLA, RIMS3, RIT1, RLF, RNASEL, RND3, RNF11, RNF115, RNF13, RNF144A, RNF186, RNF19B, RNF2, RNF207, RNF220, RNF7, RNPC3,
ROCK2, ROR1, RPA2, RPAP2, RPE, RPE65, RPF1, RPL11, RPL22, RPRD2, RPRM, RPS27, RPS6KA1, RPS6KC1, RPS8, RPTN, RRAGC, RRP15, RSPO1, RTN4, RUMY1, RUMY4, RUNX3, RWDD3, RXRG,
RYR2, S100A10, S100A11, S100A2, S100A6, S100A7, S100PBP, S1PR1, SAMD11, SAMD13, SASS6, SCCPDH, SCG2, SCMH1, SCN1A, SCN2A, SCNN1D, SCP2, SCYL3, SDC3, SDCCAG8, SDF4, SDHB, SDHC, SEC16B,
SEC22B, SELL, SEMA4F, SEMA6C, SERBP1, SERINC2, SERPINC1, SERTAD2, SERTAD4, SESN2, SESTD1, SETD5, SETDB1, SF3A3, SFN, SFPQ, SFXN5, SGIP1, SGPP2, SH2D1B, SH2D5, SH3BGRL3, SH3GLB1, SH3RF3, SH3YL1,
SHE, SIPA1L2, SIX2, SIX3, SKI, SLAMF1, SLAMF6, SLAMF7, SLAMF9, SLC16A1, SLC19A2, SLC1A4, SLC1A7, SLC22A15, SLC25A12, SLC25A24, SLC25A33, SLC25A34, SLC26A9, SLC27A3, SLC2A1, SLC2A5, SLC2A7, SLC30A1, SLC30A10,
SLC30A2, SLC30A7, SLC35A3, SLC35D1, SLC35F3, SLC35F5, SLC38A11, SLC39A10, SLC44A3, SLC44A5, SLC45A1, SLC45A3, SLC4A10, SLC5A7, SLC5A9, SLC6A9, SLC8A1, SLC9A1, SLFNL1, SMAP2, SMC6, SMG7, SMPDL3B, SMYD2, SMYD3,
SNIP1, SNRNP40, SNRPE, SNTG2, SNTN, SNX27, SNX7, SOAT1, SORT1, SOS1, SOX11, SOX13, SP3, SPAG17, SPATA17, SPATA21, SPATA6, SPEN, SPOCD1, SPOPL, SPRED2, SPSB1, SPTA1, SRBD1, SRD5A2,
SRGAP2, SRM, SRRM1, SSBP3, SSR2, SSU72, SSX2IP, ST3GAL3, ST6GAL2, ST6GALNAC3, ST6GALNAC5, ST7L, STAC, STAM2, STIL, STK17B, STK39, STK40, STMN1, STON1-GTF2A1L, STRN, STX12, STX6, STXBP3, STXBP5L,
SUSD4, SYCP1, SYDE2, SYF2, SYNC, SYT14, SYT2, SYT6, SYTL1, TACR1, TACSTD2, TADA1, TAF12, TAF1B, TAL1, TANC1, TANK, TARBP1, TARDBP, TARS2, TAS1R1, TAS1R2, TAS1R3, TBCE, TBX15,
TBX19, TCEA3, TCF23, TCF7L1, TCHHL1, TDRD10, TDRD5, TEKT2, TEKT4, TESK2, TFAP2E, TFCP2L1, TGFA, TGFB2, TGFBR2, TGFBR3, THAP3, THEM4, THNSL2, THRAP3, THSD7B, THUMPD2, TIE1, TIMCC, TINAGL1,
TIPRL, TLR5, TM2D1, TMCO1, TMCO2, TMCO4, TMED5, TMEM125, TMEM17, TMEM18, TMEM200B, TMEM201, TMEM222, TMEM278, TMEM37, TMEM39B, TMEM50A, TMEM51, TMEM52, TMEM53, TMEM54, TMEM61, TMEM69, TMEM82, TNFRSF14,
TNFRSF18, TNFRSF1B, TNFRSF25, TNFRSF4, TNFRSF8, TNFRSF9, TNFSF18, TNFSF4, TNN, TNNI3K, TNNT2, TNP1, TNR, TOR1AIP2, TP53BP2, TP73, TPO, TPR, TPRG1L, TRAK1, TRAPPC3, TRIB2, TRIM11, TRIM33, TRIM43,
TRIM45, TRIM62, TRIM63, TRIM67, TRIT1, TRNAU1AP, TRNP1, TSEN15, TSGA10, TSHB, TSLIG1, TSPAN1, TSPAN2, TSPYL6, TSSK3, TTC27, TTC32, TTC39A, TTC4, TTC7A, TTF2, TTLL10, TTLL7, TTN, TUFT1,
TXLNA, TYW3, UAP1, UBE2J2, UBE2Q1, UBE2T, UBE2U, UBE4B, UBIAD1, UBL4B, UBR4, UBXN10, UBXN11, UCHL5, UCK2, UGP2, UHMK1, UQCRH, UQCRHL, URB2, UROD, USH2A, USP1, USP24, USP33,
USP48, UTS2, UXS1, VAMP3, VAMP4, VANGL1, VANGL2, VASH2, VAV3, VCAM1, VPS13D, VPS45, VPS54, VRK2, VSNL1, VTCN1, VWA1, VWA3B, VWA5B1, VWC2L, WARS2, WASF2, WDR26, WDR3, WDR47,
WDR64, WDSUB1, WDTC1, WLS, WNT2B, WNT4, WNT9A, XCL1, XCL2, XDH, XIRP2, XKR8, XPO1, XPR1, XRCC5, YBX1, YIPF1, YPEL5, YRDC, YTHDF2, YWHAQ, YY1AP1, ZBTB17, ZBTB40, ZBTB48,
ZBTB8A, ZBTB8B, ZC3H12A, ZC3H15, ZC3H6, ZCCHC17, ZDHHC18, ZEB2, ZFP36L2, ZFYVE9, ZMPSTE24, ZMYM1, ZMYM4, ZMYM6, ZMYND12, ZNF2, ZNF281, ZNF326, ZNF362, ZNF436, ZNF593, ZNF644, ZNF648, ZNF678, ZNF683,
ZNF684, ZNF691, ZNF697, ZNHIT6, ZP4, ZRANB2, ZSCAN20, ZSWIM2, ZSWIM5, ZYG11A, ZYG11B, ZZZ3
